Organism: Homo sapiens
Source: Harmonizome dataset DisGeNET Gene-Disease Associations
Set type: disease
Association: gene-disease associations curated from genetic association studies
Measurement: genetic association by data aggregation from genome-wide association and other genetic association studies

Genes (21):
SOX2 FABP7 MLH3 SYP IDH2 HMGA2 TP53 CDKN2B MYBL1 RCOR1 BRAF ATP2A2 IGFBP5 IDH1 REST CXCR3 CDKN2A SYN1 IGFBP2 CXCL10 MGMT

Set: Childhood Diffuse Astrocytoma
Link: https://www.disgenet.org/browser/0/1/0/C3899668
